Hyperimidodipeptiduria
Homo sapiens, Human Phenotype Ontology gene annotations

Elevated levels of proline-containing dipeptides in urine.

Identifier: HP:0033187
Synonyms: Imidodipeptiduria
Parent terms: is a Abnormal urine metabolite level

Genes with this phenotype in their diseases (1):
- PEPD (peptidase D): prolidase deficiency (OMIM:170100)
